NHERF4 (Homo sapiens): relations recorded in curated interaction databases

NHERF4 interacts with ABCC2 (BioGRID/HPRD) [PMID 12615054]; ASAP3 (IntAct/BioGRID) [PMID 25416956, 32296183]; CACNA1S (IntAct/BioGRID) [PMID 25416956]; CFTR (BioGRID/HPRD) [PMID 1553237, 12615054]; GUCY2C (IntAct/BioGRID/HPRD) [PMID 11950846]; PRKAG2 (IntAct/BioGRID) [PMID 32707033]; PTGIR (BioGRID) [PMID 22884631]; SLC15A1 (HPRD) [PMID 15553237]; SLC15A2 (HPRD) [PMID 15553237]; SLC22A3 (HPRD) [PMID 15553237]; SLC22A4 (HPRD) [PMID 15553237]; SLC22A5 (HPRD) [PMID 15553237]; SLC22A9 (HPRD) [PMID 15553237]; SLC41A3 (IntAct/BioGRID) [PMID 25416956]; SLCO1A2 (HPRD) [PMID 15553237]; SLCO1C1 (HPRD) [PMID 15553237]; SLCO3A1 (HPRD) [PMID 15553237]; SPRYD7 (IntAct/BioGRID) [PMID 25416956]; TAS2R8 (IntAct/BioGRID) [PMID 32296183].